retinoic acid biosynthetic process
Macaca mulatta, Gene Ontology annotations

The chemical reactions and pathways resulting in the biosynthesis of retinoic acid, one of the three components that makes up vitamin A.

Identifier: GO:0002138
Synonyms: retinoic acid anabolic process; retinoic acid biosynthesis
Parent terms: is a diterpenoid biosynthetic process; is a retinoic acid metabolic process; is a monocarboxylic acid biosynthetic process
Child terms with annotated genes: 9-cis-retinoic acid biosynthetic process (4)
Aspect: biological process
Evidence codes: IEA electronic annotation

Genes annotated directly: involved in, IEA (4):
ALDH1A2, ALDH1A3, DHRS3, RBP1

Further genes annotated to more specific terms (2):
ALDH1A1, DHRS9
